Set: GOBP_PROTEIN_UFMYLATION
Species: Mus musculus
Database: MSigDB 2026.2.Mm, GO biological process
Description: protein ufmylation
Exact source: GO:0071569

Members (9):
- Ascc3 (activating signal cointegrator 1 complex subunit 3)
- Ufm1 (ubiquitin-fold modifier 1)
- Ufc1 (ubiquitin-fold modifier conjugating enzyme 1)
- Abce1 (ATP-binding cassette, sub-family E member 1)
- Ddrgk1 (DDRGK domain containing 1)
- Ufl1 (UFM1 specific ligase 1)
- Cdk5rap3 (CDK5 regulatory subunit associated protein 3)
- Ufsp1 (UFM1-specific peptidase 1)
- Uba5 (ubiquitin-like modifier activating enzyme 5)
